# RNA accumulation: decreased (sodium chloride)

Organism: Saccharomyces cerevisiae S288C
Source: Saccharomyces Genome Database phenotype annotations

Genes whose perturbation gives this phenotype (4):
- STB5 (Stb5p): null, classical genetics, expression of ALD6 mRNA is decreased by 57% in the null mutant relative to wt under hyperosmotic str PMID:39082808; null, classical genetics, expression of GND1 mRNA is decreased by 88% in the null mutant relative to wt under hyperosmotic str PMID:39082808
- RPH1 (Rph1p): null, classical genetics, downregulation of many genes including SNR49, SNR57 and SNR67 snoRNAs during acute NaCl stress PMID:40930238; unspecified, classical genetics, significant downregulation of 18 snoRNA genes, including SNR47, SNR39, SNR39B, SNR51, SNR61, SNR57,  PMID:40930238
- PGD1 (Pgd1p): null, classical genetics, decreased expression of genes involved in NADPH production relative to wt under hyperosmotic stress  PMID:39082808; null, classical genetics, decreased expression relative to wt under hyperosmotic stress PMID:39082808
- RTG2 (Rtg2p): null, classical genetics, reduced levels of CIT1 and CIT2 mRNAs relative to wt cells after hyperosmotic stress PMID:36982394

Parent terms: is a RNA accumulation: decreased
